# ZNF649 (zinc finger protein 649)

Organism: Homo sapiens
Source: DoRothEA, low-confidence levels D and E
Confidence scale: A (highest, curated) to E (lowest, predicted from motifs or co-expression)

Confidence E, negative mode of regulation (317):
GMPS, CYP51A1, TAF9B, TOMM70, UBE3A, LAPTM4A, KRR1, SKP1, ZNF146, ARMC1, ECD, CTCF, KIAA1143, OSBPL11, WDR82, LANCL1, CEBPZ, HSPA13, RIOK2, TM9SF2, AASDHPPT, ZNF398, PRPS1, ORC5, RRN3,
SDE2, ZNF574, XRCC5, LSM14A, CPSF2, BTF3L4, AEBP2, HNRNPC, DMXL1, CCNK, SENP1, TOP2B, OGFOD1, KIF5B, PHF20, SNRNP40, SRP54, IFT56, XRCC6, PDZD8, CNBP, RTF1, HDAC2, NUP153, SLC30A5,
BRMS1L, ANP32B, ASH1L, NUCKS1, ADO, CHM, ZNF627, STAG1, WAPL, LRPPRC, KLHL20, SRFBP1, TSLIG3B, MRFAP1, RRM1, SYPL1, MKRN2, NCBP2, ANP32E, TERF2, CNOT4, BECN1, UBE2V2, RRP15, PCDHGA9,
CDC5L, TMEM167B, ZNF136, MOB4, USP10, SLC71A1, VPS26A, CAND1, METTL16, ZBTB2, RAB6A, ZNF426, FYTTD1, GPN3, ZNF197, PAK2, GINM1, ZNF561, KPNA4, TSPYL5, CHMP2B, KAT5, RPAP3, ZZZ3, NPTN,
NFKB1, RAP1A, MAPRE1, ZNF35, ZNF614, EIF3A, SMU1, DDX20, ZNF17, VEZF1, ATP6V1G1, GZF1, ZNF613, NUDT21, ZC3H13, TYW3, PRKAR1A, WDR35, CCDC47, NKAP, POLA1, HNRNPK, DHX9, ZNF770, FASTKD2,
MCMBP, DARS1, NAA15, CSNK1A1, DNAJC8, SDAD1, CDC73, VPS35, LAMP2, PAFAH1B2, ZNF777, TCEA1, TM9SF3, PHAX, PRPF38A, CAPRIN1, VPS37A, MED21, PCDHGB7, MTDH, API5, NUCLEOLIN, PARN, HNRNPLL, SF3B3,
DYNC1I2, PEX13, NOLC1, TMCC1, FAM20B, SETD3, CWC22, KLHL7, APPL1, RYBP, UBQLN2, MBTPS2, DYM, CYB5B, ARL1, KIAA1191, CRTC3, SRP72, RBMXL1, CAPZA2, ZFYVE9, C8orf88, C9orf78, ALKBH1, ZNF830,
RNF111, EMC2, KIFBP, PTPN11, ITFG1, APP, PRNP, PURB, ZNF677, GOLGA7, ARL5A, TLK1, PNPLA8, MBD5, FIP1L1, ATAD1, INTS12, BAZ1B, SHOC2, USP39, AIRIM, RABEP1, SEPTIN7, RTF2, ENOPH1,
CFAP97, RNPEPL1, AFTPH, RAD23B, PCDHGB5, NAF1, FTO, ELAVL1, TOR1AIP1, TCF12, RUNDC1, YME1L1, CSDE1, VAMP3, ANKRD40, YIPF6, HAT1, UPF2, MTMR6, POLR2K, CBLL1, SCAF8, EIF4G2, SNAPC5, RAB3GAP1,
MEX3C, SART3, DDX19A, PPP2R5E, FBXO30, NUFIP1, ZNF420, RBM8A, KMT2E, GEMIN5, ICE1, DHX15, TFAM, SMARCA5, FUBP3, ATF6, DHX29, RBM12, DDX18, SNRPB2, ZNF263, ZNF639, PJA2, PCNX1, NGRN,
MTMR2, HNRNPH2, DCAF1, PPP2CB, SERINC1, KLHL15, PSPC1, RAB14, ZNF134, MOAP1, MED1, NDUFA5, HMGN4, ZMYND11, RPA1, PPP1R8, ACSL3, CUL1, SMNDC1, BPNT2, DDX50, POLR1F, AAR2, ZFR, DYRK1A,
SF3A1, KAT7, PPIL4, TIMM10B, NDFIP1, PLRG1, TSPYL1, UBR7, EFCAB14, XRN2, UFSP2, BAG5, USP1, SNW1, SEC23A, PIK3R4, PGRMC1, TAF7, C11orf58, CHUK, FBXO34, ANKRD17, FBXO28, NEXMIF, MORF4L1,
TOR1A, KLHL42, HNRNPU, NPAT, KLHL9, G3BP2, SLC39A6, MSANTD4, ARL13B, ZNF518B, ZNF304, TTF1, BLTP3B, ESD, NUP98, DNM1L, KPNA3
